# ZNF623 (zinc finger protein 623)

Organism: Homo sapiens
Source: ChEA3 tissue library, ovary
Content: genes co-expressed with the factor in samples of this tissue

Co-expressed genes (300):
ZNF250, ZNF252P, XIAP, STAG2, SFT2D2, KLHL24, YIPF4, BLOC1S6, SCAI, DPY19L4, PLCG2, PTK2, ZBTB44, PHF20L1, ZNF518A, PHC3, ZBTB10, ZBTB41, GOLM2, ZNF506, REST, KRIT1, PATJ, ARMC10, KIAA1328,
PCMTD1, PCMTD2, THADA, OXR1, AHR, RPAP2, GLRX5, CLN5, ZNF7, AGO3, CARF, PEX1, PURB, RIF1, KANSL1L, MTCO1P49, ALG10B, ZNF322, PRKCI, ZNF800, AL596220.1, FAM91A1, ZNF626, RIMBP3, NRSN1,
ATM, MTCO3P39, FRK, AC093826.1, ADAMTSL3, EIF2AK2, TIA1, RICTOR, ZNF148, OPHN1, HOOK3, NOPCHAP1, RBM12B, SMAD2, ZNF124, SLC35A3, ZNF639, SLC30A6, SCAF11, MIPOL1, MFN1, MTND2P7, EXOC4, ACTR3BP2, VCPIP1,
PABPC1P12, SH3YL1, MBOAT1, MAGT1, PPP4R3B, DENND11, TMEM106B, DDX6, HAUS3, XPO1, LPP, LMBR1, BIRC6, SP3, SLC25A40, CFAP69, ZNF644, PPEF2, ZNF572, SACK1A, UBN2, HBP1, ZNF493, PLLP, TBL1XR1,
CREBRF, SLC33A1, PPM1A, ZNF33A, FAM228B, GBP4, TMEM67, ZNF708, SERP1, MTND6P25, MARCHF1, PDE12, EFR3A, ATL2, ZNF770, ZNF16, GATAD1, PCSK5, METTL2B, TMEM165, EPC1, APPL1, GTF2I, ZNF253, CCDC122,
COP1, NEFMP1, ZSCAN30, FEM1B, AVL9, RASEF, ZNF251, PHIP, L2HGDH, OSBPL10, MAB21L3, SENP7, MTCYBP15, ASTN2, CPNE3, ASB3, KCTD12, APOL4, MYLK3, NCKAP1, ZNF681, STK33, PUS7L, ZYG11B, AC007326.1,
CTD-2008O4.1, MTND2P20, FNTA, ZBTB37, GTPBP10, PCDHA4, AKAP9, ZNF26, ZNF292, KCND2, CCDC125, HLA-DQA1, ZMYM4, MOB1A, ZNF451, ZNF808, PPIP5K2, ZNF525, AFTPH, TCP11L2, STEAP2, MROH4P, HIPK3, VPS13B, SPAST,
BMPR1A, ESR1, FSIP2, AL132640.1, ERBB3, RNF152, MTND2P33, MINDY2, ZNF254, ZNF791, IGHVII-30-43, MRPL42, RSBN1L, AC090154.1, CDKL5, MTND5P23, ANKIB1, MTND2P4, TBC1D8B, WASL, AC007347.1, ZNF146, LRBA, EIF4E3, NECTIN4-AS1,
CYB5R5, OGT, C12orf76, ACAP2, MTND1P24, RP11-1217F2.18, ZNF627, MED15P7, SPTLC3, MAL2, ODF2L, RP11-124L9.2, ATF7IP, GNRHR2, PPP4R2, ZKSCAN1, AZIN1, DPPA4, ZZZ3, NDUFB1, RLIM, MPV17L, TARBP1, MTND6P2, DTX3L,
PTPN4, NHLRC2, TNFSF10, KLRD1, LYRM7, NUPR1, ATP9B, MTND3P22, UBR2, ZNF431, ZNF43, MTCO1P47, ZMYM2, TCAF2, SOD2, RPL10A, UBR5, RP11-814E24.1, OMA1, AC009977.1, ZNF704, AC144838.2, ESRP1, NIPAL2, LRRC58,
WDPCP, PUM2, PIK3CA, FNIP1, AL691477.1, MPP7, ZC3H6, FAM8A1, AOPEP, KMT2C, AC010967.1, REXO1L1P, ARHGAP5, FHIP2A, CEP68, DNAJC10, HELB, NNT, ZDHHC21, ARFGEF1, ZNF91, ZNF268, ZNF737, PEX26, THNSL1,
VPS13C, AC073657.1, RPS7, SPG11, RSBN1, FAABTP, NPM1P40, AC073072.1, CREB1, FBXL3, FAM241A, TMEM260, SPATA31E2P, HNRNPA1P54, BMPR2, DDX60, REG1CP, RCN2, WBP1LP1, MTCYBP20, XPR1, DUX4L17, INTU, LY75, MYO5C
